Organism: Homo sapiens
Source: Harmonizome dataset CM4AI U2OS Cell Map Protein Localization Assemblies
Set type: biological term
Association: protein-biological term associations from integrated AP-MS interactions and IF imaging
Measurement: association by data aggregation

Genes (48):
- TPM3 (tropomyosin 3)
- ACACA (acetyl-CoA carboxylase alpha)
- DHDH (dihydrodiol dehydrogenase)
- PRKRIP1 (PRKR interacting protein 1)
- TNNI3 (troponin I3, cardiac type)
- METAP2 (methionyl aminopeptidase 2)
- BBOX1 (gamma-butyrobetaine hydroxylase 1)
- LRRFIP2 (LRR binding FLII interacting protein 2)
- SEPTIN9 (septin 9)
- MYH9 (myosin heavy chain 9)
- SEPTIN2 (septin 2)
- FAM216A (family with sequence similarity 216 member A)
- SEPTIN10 (septin 10)
- NCOA5 (nuclear receptor coactivator 5)
- KLC3 (kinesin light chain 3)
- DMWD (DM1 locus, WD repeat containing)
- SZT2 (SZT2 subunit of KICSTOR complex)
- RAI14 (retinoic acid induced 14)
- WASHC3 (WASH complex subunit 3)
- CNNM4 (cyclin and CBS domain divalent metal cation transport mediator 4)
- ZNF74 (zinc finger protein 74)
- CDC42EP4 (CDC42 effector protein 4)
- GSN (gelsolin)
- ACTA2 (actin alpha 2, smooth muscle)
- PPP1R12A (protein phosphatase 1 regulatory subunit 12A)
- TAX1BP3 (Tax1 binding protein 3)
- LIMCH1 (LIM and calponin homology domains 1)
- LUZP1 (leucine zipper protein 1)
- NDC1 (NDC1 transmembrane nucleoporin)
- LSM6 (LSM6 homolog, U6 small nuclear RNA and mRNA degradation associated)
- ATP6V1H (ATPase H+ transporting V1 subunit H)
- CNN2 (calponin 2)
- SEPTIN8 (septin 8)
- PDRG1 (p53 and DNA damage regulated 1)
- SPRYD3 (SPRY domain containing 3)
- SPECC1L (sperm antigen with calponin homology and coiled-coil domains 1 like)
- BZW2 (basic leucine zipper and W2 domains 2)
- NEXN (nexilin F-actin binding protein)
- MAGEF1 (MAGE family member F1)
- FRMD1 (FERM domain containing 1)
- SEPTIN3 (septin 3)
- GPX8 (glutathione peroxidase 8 (putative))
- CNN3 (calponin 3)
- SEPTIN5 (septin 5)
- BRICD5 (BRICHOS domain containing 5)
- PARVA (parvin alpha)
- APPL1 (adaptor protein, phosphotyrosine interacting with PH domain and leucine zipper 1)
- SEPTIN7 (septin 7)

Set: Actin filaments
